Organism: Macaca mulatta
Source: Gene Ontology annotations
Aspect: molecular function
Evidence codes: IBA biological aspect of ancestor; IEA electronic annotation

Genes annotated directly (2):
- ALKBH8: enables, IEA
- TRMT44: enables, IEA; IBA

Further genes annotated to more specific terms (3):
TRMT2A, TRMT2B, TRMT9B

GO term: tRNA (uridine) methyltransferase activity
Catalysis of the transfer of a methyl group from a donor to a uracil residue in a tRNA molecule.
Identifier: GO:0016300
Synonyms: tRNA (uracil) methyltransferase activity
Parent terms: is a tRNA methyltransferase activity
Child terms with annotated genes: tRNA (uracil(54)-C5)-methyltransferase activity, S-adenosyl methionine-dependent (2); tRNA (5-carboxymethyluridine(34)-5-O)-methyltransferase activity (2); tRNA(Ser) (uridine(44)-2'-O-ribose)-methyltransferase activity (1)
